Organism: Xenopus tropicalis
Source: Gene Ontology annotations
Aspect: biological process
Evidence codes: ISS sequence or structural similarity

Genes annotated directly (2):
- rpa1 (replication protein A1): acts upstream of or within, ISS
- rpa2 (replication protein A2): acts upstream of or within, ISS

Further genes annotated to more specific terms (15):
topbp1 kntc1 knl1 spdl1 mtbp pphln1 rcc2 acd plk1 terf2 slf1 ttk zwilch aurkb tasor

GO term: protein localization to chromosome
Any process in which a protein is transported to, or maintained at, a specific location on a chromosome.
Identifier: GO:0034502
Synonyms: protein localisation to chromosome
Parent terms: is a protein localization to organelle
Child terms with annotated genes: protein localization to chromosome, telomeric region (2); protein localization to chromatin (4); protein localization to chromosome, centromeric region (8); protein localization to condensed chromosome (8); protein localization to site of double-strand break (1)
